Organism: Homo sapiens
Source: Harmonizome dataset PFOCR Pathway Figure Associations 2024
Set type: pathway
Association: protein-pathway associations extracted from figures in published literature
Measurement: association by literature curation

Genes (10):
BDNF, EGR1, EPO, FOXO1, GRB2, GSK3B, JAK2, PDK1, PDK2, SOCS3

Gene set: PMC2634657__F2
Leptin Neuroprotection in the Central Nervous System: Mechanisms and Therapeutic Potentials (Pathway Figure Optical Character Recognition, )
Study: PMC2634657
Link: https://pfocr.wikipathways.org/figures/PMC2634657__F2.html
